microRNA: rno-miR-335
Species: Rattus norvegicus
Database: miRDB v6.0
Method: targets predicted by MirTarget, scored from 50 to 100; a score above 80 is most likely real

Predicted targets, score 80 to 90 (33):
- Nrxn1 (neurexin 1)
- C4bpa (complement component 4 binding protein, alpha)
- Plekha8 (pleckstrin homology domain containing A8)
- Cyp3a2 (cytochrome P450, family 3, subfamily a, polypeptide 2)
- Fads1 (fatty acid desaturase 1)
- Kcnj4 (potassium inwardly-rectifying channel, subfamily J, member 4)
- Mfsd11 (major facilitator superfamily domain containing 11)
- Zmpste24 (zinc metallopeptidase STE24)
- Kat7 (lysine acetyltransferase 7)
- Plekhg5 (pleckstrin homology and RhoGEF domain containing G5)
- Klhl28 (kelch-like family member 28)
- Chfr (checkpoint with forkhead and ring finger domains)
- Fam107b (family with sequence similarity 107, member B)
- Rab11b (RAB11B, member RAS oncogene family)
- Rad50 (RAD50 double strand break repair protein)
- Arhgap12 (Rho GTPase activating protein 12)
- Ccnt2 (cyclin T2)
- Ehd1 (EH-domain containing 1)
- Slc17a6 (solute carrier family 17 member 6)
- Stag1 (STAG1 cohesin complex component)
- Ccdc97 (coiled-coil domain containing 97)
- Hus1 (HUS1 checkpoint clamp component)
- Zfp467 (zinc finger protein 467)
- Marf1 (meiosis regulator and mRNA stability factor 1)
- Ate1 (arginyltransferase 1)
- Eif4a2 (eukaryotic translation initiation factor 4A2)
- Rprm (reprimo, TP53 dependent G2 arrest mediator homolog)
- Il7 (interleukin 7)
- Zdhhc8 (zDHHC palmitoyltransferase 8)
- Prss54 (serine protease 54)
- C3h9orf78 (similar to human chromosome 9 open reading frame 78)
- Rgl3 (ral guanine nucleotide dissociation stimulator like 3)
- Srf (serum response factor)

Predicted targets, score 90 to 100 (10):
- Flt1 (Fms related receptor tyrosine kinase 1)
- Sp1 (Sp1 transcription factor)
- Daam1 (dishevelled associated activator of morphogenesis 1)
- Kdm4c (lysine demethylase 4C)
- Nnt (nicotinamide nucleotide transhydrogenase)
- Pcnx1 (pecanex 1)
- Gzf1 (GDNF-inducible zinc finger protein 1)
- Fasn (fatty acid synthase)
- Calu (calumenin)
- Ptprc (protein tyrosine phosphatase, receptor type, C)
